Organism: Drosophila melanogaster
Source: Gene Ontology annotations
Aspect: biological process
Evidence codes: IBA biological aspect of ancestor; IEA electronic annotation

Genes annotated directly (4):
- Gyc32E (Guanylyl cyclase at 32E): involved in, IBA; IEA
- CG31183 (uncharacterized protein): involved in, IBA; IEA
- CG34357 (uncharacterized protein): involved in, IBA; IEA
- Gyc76C (Guanylyl cyclase at 76C): involved in, IBA

Genes annotated directly: involved in, IEA (5):
CG42637, Gyc88E, Gyc89Da, Gyc89Db, Gycalpha99B

Genes annotated directly: involved in, IEA; IBA (4):
- CG10738 (uncharacterized protein)
- CG3216 (uncharacterized protein)
- CG33958 (uncharacterized protein)
- Gycbeta100B (Guanylyl cyclase beta-subunit at 100B)

GO term: cGMP biosynthetic process
The chemical reactions and pathways resulting in the formation of cyclic GMP, guanosine 3',5'-phosphate.
Identifier: GO:0006182
Synonyms: cGMP anabolism; cGMP biosynthesis; cGMP formation; cGMP synthesis
Parent terms: is a purine ribonucleotide biosynthetic process; is a cyclic nucleotide biosynthetic process; is a cGMP metabolic process
